Organism: Mus musculus
Source: miEAA, miRPathDB GO Biological process mature

microRNAs (12):
mmu-miR-135a-5p, mmu-miR-135b-5p, mmu-miR-151-3p, mmu-miR-1a-3p, mmu-miR-206-3p, mmu-miR-23a-3p, mmu-miR-23b-3p, mmu-miR-378b, mmu-miR-463-3p, mmu-miR-511-5p, mmu-miR-532-5p, mmu-miR-582-5p

microRNA set: cellular response to extracellular stimulus
